Organism: Acinetobacter baumannii AB5075
Source: iModulonDB, dataset precise139
Method: independent component analysis of an RNA expression compendium
Expression variance explained: 0.36%

Member genes:
- ABUW_5006: hypothetical protein [Function unknown]
- ABUW_5007: hypothetical protein [Function unknown]
- ABUW_1441: hypothetical protein
- ABUW_1998: phage replication protein [Replication, recombination and repair]
- ABUW_2020: phage replication protein [Replication, recombination and repair]
- ABUW_2031: phage replication protein [Replication, recombination and repair]
- ABUW_2038: phage replication protein [Replication, recombination and repair]
- ABUW_2039: hypothetical protein
- ABUW_2048: phage replication protein [Replication, recombination and repair]
- ABUW_2049: hypothetical protein
- tauD (ABUW_2379): taurine dioxygenase [Secondary metabolites biosynthesis, transport, and catabolism]
- ABUW_3011: hypothetical protein
- arsC2 (ABUW_3667): arsenate reductase [Inorganic ion transport and metabolism]
- arsR2 (ABUW_3668): arsenical resistance operon repressor [Transcription]

iModulon: Unc-3 iModulon
Function: Uncharacterized iModulon 3
Category: Uncharacterized
